cellular macromolecular complex assembly (GO:0034622)
Saccharomyces cerevisiae, YeastEnrichr library GO Biological Process 2018

Set type: genes annotated to a Gene Ontology biological process

Genes (29):
- AFG3 (AAA family ATPase AFG3)
- ATG34 (Atg34p)
- COX11 (Cox11p)
- EAF1 (Eaf1p)
- MIC12 (Mic12p)
- OST3 (dolichyl-diphosphooligosaccharide--protein glycotransferase OST3)
- OST6 (dolichyl-diphosphooligosaccharide--protein glycotransferase)
- PKP1 (protein kinase PKP1)
- PPM1 (leucine carboxy methyltransferase)
- RPL38 (60S ribosomal protein eL38 RPL38)
- RVS161 (amphiphysin-like protein RVS161)
- RVS167 (amphiphysin)
- SAM50 (SAM complex subunit SAM50)
- SCO1 (Cu-binding protein SCO1)
- SGF73 (deubiquitination module subunit SGF73)
- SGT1 (co-chaperone SGT1)
- SKI8 (SKI complex subunit WD repeat protein SKI8)
- SKP1 (SCF ubiquitin ligase subunit SKP1)
- SPT7 (SAGA histone acetyltransferase complex subunit SPT7)
- TCA17 (Tca17p)
- THO1 (Tho1p)
- TRS20 (TRAPP subunit TRS20)
- TRS33 (Trs33p)
- TRS65 (Trs65p)
- VMA9 (H(+)-transporting V0 sector ATPase subunit e)
- VOA1 (Voa1p)
- VPH1 (H(+)-transporting V0 sector ATPase subunit a)
- VPS1 (dynamin-like GTPase VPS1)
- YTA12 (m-AAA protease subunit YTA12)
